Organism: Homo sapiens
Source: Orphanet rare diseases and associated genes

Associated genes (3):
- CD3D (CD3 delta subunit of T-cell receptor complex): disease-causing germline mutation(s)
- CD247 (CD247 molecule): disease-causing germline mutation(s)
- CD3E (CD3 epsilon subunit of T-cell receptor complex): disease-causing germline mutation(s)

Disease: T-B+NK+ severe combined immunodeficiency due to CD3delta/CD3epsilon/CD3zeta deficiency
A rare T-B+ severe combined immunodeficiency characterized by a T cell-negative, B cell-positive, natural killer (NK) cell-positive immune phenotype. Patients present in infancy or early childhood with recurrent infections. Clinical manifestations may vary in severity depending on the underlying molecular defect, resulting in early death without bone marrow transplantation in some patients.
Identifier: ORPHA:169160
Parent terms: is a T-B+NK+ severe combined immunodeficiency; is a T-B+ severe combined immunodeficiency
